Organism: Candida albicans SC5314
Source: Gene Ontology annotations
Aspect: biological process
Evidence codes: IEA electronic annotation

Genes annotated directly (1):
- CDC24 (Rho family guanine nucleotide exchange factor): acts upstream of or within, IEA

GO term: positive regulation of bipolar cell growth
Any process that activates or increases the frequency, rate or extent of bipolar cell growth, polarized growth from both ends of a cell.
Identifier: GO:0051518
Synonyms: up regulation of bipolar cell growth; up-regulation of bipolar cell growth; upregulation of bipolar cell growth
Parent terms: is a positive regulation of unidimensional cell growth; is a regulation of bipolar cell growth
Regulates: positively regulates bipolar cell growth
